# miR-284-3p

Organism: Drosophila melanogaster
Source: TargetScan Fly 7.2
Method: predicted from conserved seed matches in 3' UTRs; 8mer sites are usually the strongest, then 7mer-m8 and 7mer-A1

Predicted targets whose best site is 7mer-a1 (67):
- Ack (Activated Cdc42 kinase)
- Adar (Adenosine deaminase acting on RNA)
- alph (alphabet)
- Art4 (Arginine methyltransferase 4)
- Atg101 (Autophagy-related 101)
- bol (boule)
- CG12025 (uncharacterized protein)
- CG12912 (uncharacterized protein)
- CG13743 (uncharacterized protein)
- CG14478 (uncharacterized protein)
- CG1504 (uncharacterized protein)
- CG15431 (uncharacterized protein)
- CG15528 (uncharacterized protein)
- CG16974 (uncharacterized protein)
- CG18480 (uncharacterized protein)
- CG31038 (uncharacterized protein)
- CG31323 (uncharacterized protein)
- CG34342 (uncharacterized protein)
- CG42260 (uncharacterized protein)
- CG42594 (uncharacterized protein)
- CG4360 (uncharacterized protein)
- CG45086 (uncharacterized protein)
- CG45092 (uncharacterized protein)
- CG46310 (uncharacterized protein)
- CG46321 (uncharacterized protein)
- CG5026 (uncharacterized protein)
- CG6966 (uncharacterized protein)
- CG9760 (uncharacterized protein)
- comm (commissureless)
- DCTN3-p24 (Dynactin 3, p24 subunit)
- DhpD (Dihydropterin deaminase)
- DIP-alpha (Dpr-interacting protein alpha)
- Dop1R1 (Dopamine 1-like receptor 1)
- fid (fire dancer)
- Gcn5 (Gcn5 acetyltransferase)
- Gdap2 (Gdap2)
- Gss2 (Glutathione synthetase 2)
- Gycbeta100B (Guanylyl cyclase beta-subunit at 100B)
- Hmx (H6-like-homeobox)
- Hr4 (Hormone receptor 4)
- hyx (hyrax)
- igl (igloo)
- Imp (IGF-II mRNA-binding protein)
- Irk1 (Inwardly rectifying potassium channel 1)
- Kul (Kuzbanian-like)
- mamo (maternal gene required for meiosis)
- mei-217 (meiotic 217)
- nAChRbeta2 (nicotinic Acetylcholine Receptor beta2)
- neur (neuralized)
- nonC (no-on-and-no-off transient C)
- ph-d (polyhomeotic distal)
- Phb1 (Prohibitin 1)
- Pka-R1 (Protein kinase, cAMP-dependent, regulatory subunit type 1)
- pns (pinstripe)
- Ptpmeg (Protein tyrosine phosphatase Meg)
- Rab3 (Rab3)
- RanBPM (Ran-binding protein M)
- rhea (rhea)
- RhoGAP100F (Rho GTPase activating protein at 100F)
- roq (roquin)
- sr (stripe)
- Src64B (Src oncogene at 64B)
- Syn (Synapsin)
- Sytbeta (Synaptotagmin beta)
- Taf2 (TBP-associated factor 2)
- Teh1 (tipE homolog 1)
- Tis11 (Tis11 zinc finger protein)

Predicted targets whose best site is 7mer-m8 (43):
- dlg1 (discs large 1)
- twit (target of wit)
- AGO1 (Argonaute-1)
- bwa (brain washing)
- Mkp3 (Mitogen-activated protein kinase phosphatase 3)
- COX6AL2 (Cytochrome c oxidase subunit 6A-like 2)
- orion (orion)
- hll (heimdall)
- Girdin (girdin)
- mei-P26 (meiotic P26)
- mtd (mustard)
- CG32651 (uncharacterized protein)
- tj (traffic jam)
- CG44439 (uncharacterized protein)
- Hipk (Homeodomain interacting protein kinase)
- tutl (turtle)
- CheA86a (Chemosensory protein A 86a)
- CG10804 (uncharacterized protein)
- qkr58E-2 (quaking related 58E-2)
- DCTN1-p150 (Dynactin 1, p150 subunit)
- CG12769 (uncharacterized protein)
- aPKC (atypical protein kinase C)
- Fign (Fidgetin)
- CG1888 (uncharacterized protein)
- CG4757 (uncharacterized protein)
- InR (Insulin-like receptor)
- Idgf3 (Imaginal disc growth factor 3)
- para (paralytic)
- MAPk-Ak2 (MAP kinase activated protein-kinase-2)
- Tpst (Tyrosylprotein sulfotransferase)
- ens (ensconsin)
- l(3)05822 (lethal (3) 05822)
- CG7191 (uncharacterized protein)
- Rgl (Ral guanine nucleotide dissociation stimulator-like)
- Rbp (RIM-binding protein)
- Ir75d (Ionotropic receptor 75d)
- sqd (squid)
- scrt (scratch)
- CG10469 (uncharacterized protein)
- fd59A (forkhead domain 59A)
- msi (musashi)
- BuGZ (Bub3 interacting GLEBS and Zinc finger domain protein)
- Corin (corin)

Predicted targets whose best site is 8mer (60):
btsz, CG42541, LPCAT, unc-13-4A, Pgant2, Ten-a, ph-p, Eip93F, Arfip, Tdc1, ATP8A, cpx, PDZ-GEF, CG9426, wap, CG8195, CG12290, Tcs4, CG30291, jeb, Rnf146, wwk, Su(Tpl), CG5149, bru2,
CG3257, CG43373, CG12104, CG14718, prel, smg, stx, CG8500, gpp, Epp, pHCl-1, Bx, Srp68, Ktl, CG15312, homer, CngA, CG14082, CG5199, CG16798, shakB, tio, Ace, Arr1, MKP-4,
CG42450, CG17290, sif, qm, Acadvl, Octbeta3R, Hk, Alk, Vav, CG46320
